Organism: Homo sapiens
Source: ChEA3 tissue library, osteoblast
Content: genes co-expressed with the factor in samples of this tissue

Co-expressed genes (300):
ZNF426, TOGARAM1, BAZ2B, TBC1D32, ZNF268, ZNF252P, ZNF280D, FMO5, SHPRH, CYP46A1, EPC1, PHF3, ZNF568, RP11-484L7.2, RP11-646I6.3, TRAPPC3L, KANSL1L, EFCAB6, SMAD2, ARIH1, GTF2IP7, DDHD1, DELEC1, LRIG2, ZNF717,
ZNF638, RB1CC1, GDAP2, ZNF844, ZNF570, ZNF652, TIGD1, BRWD1, HIPK3, SERPINA10, SBF2, POU5F2, B4GALNT2, PRDM5, ZNF264, ANGEL2, SNX13, ATM, PIAS2, TTC34, PTEN, FBXL4, LHFPL5, PALS2, FCRL5,
ZNF562, ICA1L, AP3B2, CCDC169, STXBP4, ZNF780B, AC000367.1, RAP2A, DNAH7, CSNK1A1, PTPN4, MPPED2, AGO3, DUTP7, ZNF546, ZBTB37, RP11-453N18.1, VNN3P, HAPSTR1, RP11-749H20.3, SLC1A6, RP11-9J18.1, ADAM32, CLN5, ARHGAP15,
NOTCH2NLA, ARHGAP12, INTS6, LECT2, ACAP2, TRPM7, TCP11L2, MS4A6A, KIAA0825, RPS4XP5, TECRL, ZBED6, ATF2, ERVW-1, ZNF790, ZNF808, MAPK9, CCDC171, MIB1, TRIM13, SLC24A2, SLC22A25, TEX35, VPS13C, ZBTB20,
RP11-484L7.1, ZNF555, ZNF490, ANKRD20A19P, ZNF442, DMXL1, PURA, ATL3, ZNF121, ZNF708, N4BP2, ACSM3, ANKRD44, TOR1AIP2, ANKAR, SLC25A51, RP11-226E21.4, GAN, CFAP69, ZZZ3, ADGB, ASPA, RAB33B, TMEM33, PTPRC,
ZYG11B, GCSAML, ZNF765, HMGB1P23, ZNF549, ZNF480, TRPS1, STXBP5, RO60, POFUT3, USP34, ZDHHC15, CIAO2AP1, BICC1, ZNF571, RP11-384L8.2, ZNF37A, FBXO15, ANGPTL3, SFT2D2, TRAPPC8, BNIP2, TDRD3, CEP162, SPATA6L,
BIRC6, DSE, ZNF141, CTD-2554C21.2, HECA, HERC1, SOX4, PATE4, ANKRD36C, RP11-176H8.1, MED13, RICTOR, RP11-320P11.1, BLTP1, UBR2, SMG1P3, MKLN1, PPEF2, SENP5, DYNC2H1, AC092881.1, TBL1XR1, TULP4, RP11-467I20.4, SHOC1,
ERVFRD-1, CPLANE1, PRDM14, DSEL, ZBTB41, CEP350, ZBP1, HECTD1, JMY, PCM1, ZNF471, RP11-124L9.1, ITPRID1, APPBP2, ZNF557, ZNF250, DIP2C-AS1, MGA, GPR137C, CYP20A1, KIF27, HLA-DPB2, ZSCAN20, B3GAT1, ZFP82,
ZNF660, UBR5, SLFN5, RP11-454F8.2, THUMPD1, SPG11, FRS2, PLCG2, EFCAB12, TMC2, ZSCAN31, CTB-159G17.4, ZNF124, AC005086.3, CSNK1G3, KLHL24, SETX, FAM76A, EFCAB3, ZFP14, DENND4C, PRR13P1, GGNBP1, AP000769.1, ANKRD30BL,
DST, DNM1P51, UHRF2P1, ANKRD36, NAA30, RPS16P5, RP1-102G20.4, RIMBP3C, SLC25A47P1, DIPK2B, PLLP, PGBD2, RESF1, RP1-27C22.1, SMG1P1, NBAS, SLC30A7, H1-4, CREBRF, MEGF11, DNAI4, NRSN1, CD6, STON2, FBXO25,
TAS2R30, RP11-98J23.1, BLID, SEPSECS, KDM5A, RPL18P10, H2BC3, RGSL1, TENT2, ZNF805, ATAD2B, H1-5, BMPR1A, ATG2B, ZNF573, CC2D2B, ELOBP4, HSBP1P1, CTD-2008O4.1, FBXW7, RP11-277I20.2, FAM151B, ZNF429, EYS, H4C4,
RP4-777G9.1, IGFL4, CHCHD4P5, KCNJ13, ILF2P1, RPL36AP48, HLA-Z, EYA1, ZNF286A, H4C16, ZNF75A, AC007327.6, RP11-410C4.2, ZNF460, RP11-1J11.1, H2AC21, NFU1P2, TRAPPC2P2, HSPD1P11, IL7, CCDC83, RAB37, RP11-81B10.2, GPR22, TEX9

Transcription factor: ZNF780A (zinc finger protein 780A)
